# Triacylglycerol

Organism: Homo sapiens
Source: Harmonizome dataset MW Enzyme Metabolite Associations
Set type: metabolite
Association: protein-metabolite associations from low-throughput or high-throughput metabolomics studies
Measurement: association by data aggregation

Genes (9):
LIPC, LCP1, DGAT2, PNLIPRP1, DGAT1, PNPLA2, PNPLA3, PNLIPRP2, PNLIP

Link: https://www.kegg.jp/entry/C00422
